Organism: Homo sapiens
Source: Enrichr library Rare Diseases AutoRIF Gene Lists
Set type: genes associated with a disease
Resource: https://amp.pharm.mssm.edu/geneshot/

Genes (111):
LMAN2L NSF SMAD2 TG PDGFB PTK2 VIP ABCB11 SYTL4 CLN3 CTNS SLC9A3 MMP9 SNX14 GTF2H1 TLR4 M6PR HNF1B RAB8A CD14 FOS MYO7A BAX SLC26A3 TMEM163
PSAP PKHD1 PDCD6 MSN NPC2 HNF1A LAPTM4B KY HEXB CA2 MTOR SP1 TNFSF11 ABR SLC2A5 VAMP7 EPG5 ERG EPM2A REN GZMB MYO5B SMPD1 NEU2 EBP
APOE CTSB PKD2 CTSD STX3 CTSA CASP3 NEU4 NEU3 FES MCOLN3 SKIC3 PRKN MCOLN2 GNPTG MSC CASP8 GNPTAB PDK1 NEU1 YAP1 CUX1 TRPM1 IGF2R SOX9
NUCLEOLIN SQSTM1 PDGFRB IGF2 LAPTM5 TRPV1 CTSH ABO CTSK ITCH LAMP1 LAMP2 PKD1 GZMA GAL PDPK1 PAX5 NPC1 POLE CDC42 GALNS PAX7 MCOLN1 IGF1R SRC
GPI SLC11A2 SOX10 ATP8B1 CSK RAB11A SNX18 VPS4B ATF6 IRS1 CFTR

Gene list: Sialidosis type I
